Organism: Homo sapiens
Source: miEAA, GO Annotations indirect mature

microRNAs (91):
hsa-miR-4767, hsa-miR-30c-1-3p, hsa-miR-3928-5p, hsa-miR-615-3p, hsa-miR-106b-3p, hsa-miR-1288-3p, hsa-miR-4768-3p, hsa-miR-92a-3p, hsa-miR-6864-5p, hsa-miR-6753-5p, hsa-miR-1252-5p, hsa-miR-2052, hsa-miR-887-5p, hsa-miR-409-5p, hsa-miR-335-5p, hsa-miR-122-5p, hsa-miR-6814-3p, hsa-miR-4728-5p, hsa-miR-485-5p, hsa-miR-6806-3p, hsa-miR-1208, hsa-miR-320c, hsa-let-7b-5p, hsa-miR-4251, hsa-miR-1911-3p,
hsa-miR-1827, hsa-miR-877-3p, hsa-miR-665, hsa-miR-6760-3p, hsa-miR-149-3p, hsa-miR-4524a-3p, hsa-miR-3169, hsa-miR-6808-5p, hsa-miR-3929, hsa-miR-7112-5p, hsa-miR-8055, hsa-miR-211-3p, hsa-miR-6864-3p, hsa-miR-7160-5p, hsa-miR-6785-5p, hsa-miR-6893-5p, hsa-miR-6770-5p, hsa-miR-6788-5p, hsa-miR-6872-5p, hsa-miR-149-5p, hsa-miR-7113-5p, hsa-miR-4328, hsa-miR-6816-3p, hsa-miR-544a, hsa-miR-455-3p,
hsa-miR-5007-5p, hsa-miR-7106-5p, hsa-miR-6771-3p, hsa-miR-6883-5p, hsa-miR-8080, hsa-miR-767-3p, hsa-miR-6779-5p, hsa-miR-382-5p, hsa-miR-30c-2-3p, hsa-miR-7158-5p, hsa-miR-4649-3p, hsa-miR-6780a-5p, hsa-miR-4722-5p, hsa-miR-296-3p, hsa-miR-10a-3p, hsa-miR-769-5p, hsa-miR-30b-3p, hsa-miR-1972, hsa-miR-642b-5p, hsa-miR-4478, hsa-miR-3689c, hsa-miR-1273h-5p, hsa-miR-302a-5p, hsa-miR-6799-5p, hsa-miR-3689b-3p,
hsa-miR-6884-5p, hsa-miR-221-3p, hsa-miR-7112-3p, hsa-miR-1253, hsa-miR-4466, hsa-miR-6126, hsa-miR-20a-5p, hsa-miR-4797-5p, hsa-miR-6721-5p, hsa-miR-3672, hsa-miR-940, hsa-miR-675-5p, hsa-miR-129-5p, hsa-miR-96-5p, hsa-miR-539-5p, hsa-miR-3689a-3p

microRNA set: regulation of metaphase plate congression (GO:0090235)
